Organism: Homo sapiens
Source: miEAA, GO Annotations indirect mature

microRNAs (38):
hsa-miR-6825-5p hsa-miR-365b-3p hsa-miR-218-5p hsa-miR-4306 hsa-miR-6783-5p hsa-miR-582-5p hsa-miR-5692a hsa-miR-6824-5p hsa-miR-6743-5p hsa-miR-6883-5p hsa-miR-4644 hsa-miR-4763-3p hsa-miR-4728-5p hsa-miR-615-3p hsa-miR-149-3p hsa-miR-365a-3p hsa-miR-6785-5p hsa-miR-185-5p hsa-miR-92a-3p hsa-miR-324-3p hsa-miR-342-3p hsa-miR-877-5p hsa-miR-4693-3p hsa-miR-335-5p hsa-miR-128-3p
hsa-miR-4768-3p hsa-miR-101-3p hsa-miR-3937 hsa-miR-6504-3p hsa-miR-5189-3p hsa-miR-28-5p hsa-miR-4688 hsa-miR-7112-5p hsa-miR-6721-5p hsa-miR-1207-5p hsa-miR-486-3p hsa-miR-331-3p hsa-miR-4722-5p

microRNA set: C-8 sterol isomerase activity (GO:0000247)
